Relations of Homo sapiens TXNDC12 in MSigDB transcription factor motif sets, through Pathway Commons

TXNDC12 has its expression controlled by EGR1; EGR2; EGR3; EGR4; ELK1; ETV4; FOXC1; FOXF2; FOXJ1; FOXO1; FOXO3; FOXO4; GABPA; GABPB2; MAX; MYC; MYOD1; NHLH1; NKX2-1; PITX2; REPIN1; SMAD3; SMAD4; SP1; STAT1.
TXNDC12 has its expression controlled by TCF3; TFAP4; UBP1; VDR; YY1; ZEB1.